Organism: Mus musculus
Source: Gene Ontology annotations
Aspect: biological process
Evidence codes: IEA electronic annotation

Genes annotated directly (1):
- Uckl1 (uridine-cytidine kinase 1-like 1): involved in, IEA

Further genes annotated to more specific terms (8):
- Cda (cytidine deaminase)
- Nme6 (NME/NM23 nucleoside diphosphate kinase 6)
- Tk1 (thymidine kinase 1)
- Tpk1 (thiamine pyrophosphokinase)
- Uck1 (uridine-cytidine kinase 1)
- Uck2 (uridine-cytidine kinase 2)
- Upp1 (uridine phosphorylase 1)
- Upp2 (uridine phosphorylase 2)

GO term: pyrimidine-containing compound salvage
Any process that generates a pyrimidine-containing compound, a nucleobase, nucleoside, nucleotide or nucleic acid that contains a pyrimidine base, from derivatives of them without de novo synthesis.
Identifier: GO:0008655
Parent terms: is a metabolic compound salvage; is a pyrimidine-containing compound biosynthetic process
Child terms with annotated genes: pyrimidine nucleotide salvage (8); thiamine salvage (1)
